homocystinuria-megaloblastic anemia cblG type
Rattus norvegicus, Rat Genome Database disease ontology annotations

An amino acid metabolic disorder characterized by failure of cells to incorporate methyltetrahydrofolate into methionine, impaired methionine synthase activity in the presence of a reducing agent, and somewhat variable features that include delayed psychomotor development, hypotonia, megaloblastic anemia, homocystinuria, and hypomethioninemia that has material basis in homozygous or compound heterozygous mutation in MTR on chromosome 1q43.

Identifier: DOID:0112256
Synonyms: Arakawa's syndrome 2; Arakawa's syndrome II; Arakawa syndrome 2; HMAG; homocystinuria-megaloblastic anemia, cblG complementation type; HOMOCYSTINURIA-MEGALOBLASTIC ANEMIA, cblG TYPE
Parent terms: is a autosomal recessive disease; is a Homocystinuria-Megaloblastic Anemia
Evidence codes: ISO sequence orthology

Genes annotated directly (1):
- Mtr (5-methyltetrahydrofolate-homocysteine methyltransferase): ISO from ClinVar PMID:10323741; ISO from ClinVar PMID:12068375
